Organism: Pseudomonas aeruginosa PAO1
Source: Gene Ontology annotations
Aspect: biological process
Evidence codes: IBA biological aspect of ancestor

Genes annotated directly (1):
- secY (preprotein translocase subunit SecY): involved in, IBA

GO term: SRP-dependent cotranslational protein targeting to membrane, translocation
The process during cotranslational membrane targeting wherein proteins move across a membrane. SRP and its receptor initiate the transfer of the nascent chain across the endoplasmic reticulum (ER) membrane; they then dissociate from the chain, which is transferred to a set of transmembrane proteins, collectively called the translocon. Once the nascent chain translocon complex is assembled, the elongating chain passes directly from the large ribosomal subunit into the centers of the translocon, a protein-lined channel within the membrane. The growing chain is never exposed to the cytosol and does not fold until it reaches the ER lumen.
Identifier: GO:0006616
Synonyms: SRP-dependent cotranslational membrane targeting, translocation; SRP-dependent cotranslational protein-membrane targeting, translocation; translocation during SRP-dependent cotranslational protein targeting to membrane
Parent terms: is a intracellular protein transmembrane transport; part of SRP-dependent cotranslational protein targeting to membrane
